Organism: Mus musculus
Source: miEAA, GO Annotations indirect mature

microRNAs (4):
- mmu-miR-19b-3p
- mmu-miR-30e-5p
- mmu-miR-181a-5p
- mmu-miR-669f-3p

microRNA set: blood vessel endothelial cell migration involved in intussusceptive angiogenesis (GO:0002044)
